Organism: Mus musculus
Source: miEAA, miRTarBase mature

microRNAs (2):
mmu-miR-3078-5p, mmu-miR-742-3p

microRNA set: Ints2
